nicotinamide phosphoribosyltransferase activity
Canis lupus familiaris, Gene Ontology annotations

Catalysis of the reaction: diphosphate + nicotinamide mononucleotide = 5-phospho-alpha-D-ribose 1-diphosphate + H+ + nicotinamide.

Identifier: GO:0047280
Parent terms: is a pentosyltransferase activity
Aspect: molecular function
Evidence codes: IEA electronic annotation

Genes annotated directly (1):
- NAMPT (nicotinamide phosphoribosyltransferase): enables, IEA
